Organism: Homo sapiens
Source: Harmonizome dataset GO Biological Process Annotations 2015
Set type: biological process

Genes (8):
CRIP1 MME HYAL3 STK11 MFAP4 HYAL2 HYAL1 CDKN1A

Gene set: cellular response to uv-b
Any process that results in a change in state or activity of a cell (in terms of movement, secretion, enzyme production, gene expression, etc.) as a result of a UV-B radiation stimulus. UV-B radiation (UV-B light) spans the wavelengths 290 to 320 nm. (Gene Ontology, GO_0071493)
Link: http://amigo.geneontology.org/amigo/term/GO:0071493
